microRNA set: photoreceptor cell development
Species: Homo sapiens
Database: miEAA, miRPathDB GO Biological process mature

microRNAs (3):
hsa-miR-140-5p, hsa-miR-223-3p, hsa-miR-320c
